Organism: Homo sapiens
Source: Enrichr library Rare Diseases AutoRIF Gene Lists
Set type: genes associated with a disease
Resource: https://amp.pharm.mssm.edu/geneshot/

Genes (12):
- CCL5 (C-C motif chemokine ligand 5)
- INVS (inversin)
- ITCH (itchy E3 ubiquitin protein ligase)
- KIT (KIT proto-oncogene, receptor tyrosine kinase)
- MAL (mal, T cell differentiation protein (MAL blood group))
- MARCO (macrophage receptor with collagenous structure)
- MARS1 (methionyl-tRNA synthetase 1)
- MBL2 (mannose binding lectin 2)
- POLE (DNA polymerase epsilon, catalytic subunit)
- POR (cytochrome p450 oxidoreductase)
- SRI (sorcin)
- TNN (tenascin N)

Set: Arbovirosis
